# Tetradecanoic acid

Organism: Homo sapiens
Source: DSigDB
Evidence: PubChem bioassay activity

Targets (2):
- PPARD (peroxisome proliferator activated receptor delta): Ratio Potency (uM) 51.874 uM
- PAFAH1B2 (platelet activating factor acetylhydrolase 1b catalytic subunit 2)
